Organism: Homo sapiens
Source: Enrichr library GWAS Catalog 2025
Set type: genes mapped to variants associated with a trait
Resource: https://www.ebi.ac.uk/gwas

Genes (9):
CHRNA3 HLA-DRB1 ATXN2 HLA-DQA1 LPA B3GLCT APOC1 SH2B3 APOE

Gene list: PARENTAL LONGEVITY (MOTHERS ATTAINED AGE)
